Calcimycin
Homo sapiens, DSigDB

Evidence: ChEMBL activity

Targets (9):
- ATAD5 (ATPase family AAA domain containing 5): Potency 5802.4 nM; Potency 12990.0 nM
- CBX1 (chromobox 1): Potency 6.0 nM
- DRD1 (dopamine receptor D1): Potency 398.1 nM
- GMNN (geminin DNA replication inhibitor): Potency 1584.9 nM
- MAPK1 (mitogen-activated protein kinase 1): Potency 14125.4 nM
- MTOR (mechanistic target of rapamycin kinase): Potency 2612.2 nM; Potency 14689.2 nM
- NFE2L2 (NFE2 like bZIP transcription factor 2): Potency 1158.2 nM
- NPSR1 (neuropeptide S receptor 1): Potency 1258.9 nM; Potency 7943.3 nM; Potency 15.8 nM
- XBP1 (X-box binding protein 1): IC50 1410.0 nM
